# protein C-terminal carboxyl O-methyltransferase activity

Organism: Gallus gallus
Source: Gene Ontology annotations
Aspect: molecular function
Evidence codes: IEA electronic annotation

Catalysis of the transfer of a methyl group to the oxygen atom of a carboxyl group at the C-terminal of a protein.

Genes annotated directly (1):
- LCMT1 (leucine carboxyl methyltransferase 1): enables, IEA

Further genes annotated to more specific terms (1):
ICMT

Identifier: GO:0003880
Synonyms: C-terminal protein carboxyl methyltransferase activity
Parent terms: is a protein carboxyl O-methyltransferase activity
Child terms with annotated genes: protein C-terminal S-isoprenylcysteine carboxyl O-methyltransferase activity (1); protein C-terminal leucine carboxyl O-methyltransferase activity (1)
